carnitine O-palmitoyltransferase activity
Canis lupus familiaris, Gene Ontology annotations

Catalysis of the reaction: palmitoyl-CoA + L-carnitine = CoA + L-palmitoylcarnitine.

Identifier: GO:0004095
Parent terms: is a carnitine O-acyltransferase activity; is a O-palmitoyltransferase activity
Aspect: molecular function
Evidence codes: IBA biological aspect of ancestor; IEA electronic annotation

Genes annotated directly (4):
- CPT1A (carnitine palmitoyltransferase 1A): enables, IEA; IBA
- CPT2 (carnitine palmitoyltransferase 2): enables, IEA
- CPT1C (carnitine palmitoyltransferase 1C): enables, IEA
- CPT1B (carnitine palmitoyltransferase 1B): enables, IEA; IBA
